# AGC-kinase, C-terminal

Organism: Saccharomyces cerevisiae
Source: YeastEnrichr library InterPro Domains 2019
Set type: genes whose proteins contain a domain or belong to a family

Genes (13):
CBK1, DBF2, DBF20, FPK1, PKC1, RIM15, SCH9, TPK1, TPK2, TPK3, YPK1, YPK2, YPK3
